# Vinblastine Action Pathway

Organism: Rattus norvegicus
Source: SMPDB, Enrichment Map gene sets
Note: members projected from human orthologs

Genes (7):
- Abcc3 (ATP binding cassette subfamily C member 3)
- Ralbp1 (ralA binding protein 1)
- Abcb1a (ATP binding cassette subfamily B member 1A)
- Cdkn1a (cyclin-dependent kinase inhibitor 1A)
- Abcc10 (ATP binding cassette subfamily C member 10)
- Tp53 (tumor protein p53)
- Abcc1 (ATP binding cassette subfamily C member 1)

Identifier: SMP0000436
